Craniofacial Abnormalities
Homo sapiens, Rat Genome Database disease ontology annotations

Congenital structural deformities, malformations, or other abnormalities of the cranium and facial bones.

Identifier: DOID:9008731
Synonyms: Craniofacial Abnormality
Parent terms: is a Musculoskeletal Abnormalities
Child terms with annotated genes: Loeys-Dietz syndrome (13); Costello syndrome (8); Donohue syndrome (1); Birk-Barel syndrome (2); Marshall-Smith syndrome (1); Fontaine progeroid syndrome (1); DNA ligase IV deficiency (1); 3MC syndrome (5); Baraitser-Winter syndrome (2); Van Maldergem syndrome (3); Robinow syndrome (10); oculodentodigital dysplasia (2); Hennekam syndrome (3); chromosome 17q11.2 deletion syndrome (2); chromosome 2p16.1-p15 deletion syndrome (1); Desbuquois dysplasia (3); Goldberg-Shprintzen syndrome (4); Ritscher-Schinzel syndrome (5); fetal encasement syndrome (1); Prieto syndrome (1); hypotonia-cystinuria syndrome (4); White-Sutton syndrome (3); craniolenticulosutural dysplasia (3); Hengel-Maroofian-Schols syndrome (1); diphthamide deficiency syndrome 1 (1); Schinzel-Giedion syndrome (1); impaired intellectual development and distinctive facial features with or without cardiac defects (2); ICHAD syndrome (1); Tayoun-Maawali syndrome (1); craniodiaphyseal dysplasia (3); Worth syndrome (1); Sweeney-Cox syndrome (1); Larsen-like syndrome B3GAT3 type (3); Klippel-Feil syndrome 4 (1); Kleefstra syndrome (14); cerebrooculofacioskeletal syndrome 2 (1); cerebrooculofacioskeletal syndrome 4 (1); syndromic X-linked intellectual disorder Lujan-Fryns-type (1); frontonasal dysplasia (6); congenital limbs-face contractures-hypotonia-developmental delay syndrome (2); Teebi hypertelorism syndrome (4); DeSanto-Shinawi syndrome (1); mandibuloacral dysplasia type B lipodystrophy (1); immunodeficiency-centromeric instability-facial anomalies syndrome (5); Riddle syndrome (1); Axenfeld-Rieger syndrome type 1 (2); CODAS syndrome (1); craniofacial-deafness-hand syndrome (1); Floating-Harbor syndrome (2); combined oxidative phosphorylation deficiency 2 (1); Marshall syndrome (1); trichodontoosseous syndrome (1); Temtamy syndrome (1); DOORS syndrome (4); Schaaf-Yang syndrome (2); geleophysic dysplasia (3); otopalatodigital syndrome spectrum disorder (5); Mullegama-Klein-Martinez syndrome (2); midface hypoplasia, hearing impairment, elliptocytosis, and nephrocalcinosis (1); linear skin defects with multiple congenital anomalies 2 (1)
Further genes annotated only to more specific terms: 1508
Evidence codes: EXP inferred from experiment; IAGP association of genotype and phenotype; ISO sequence orthology

Genes annotated directly (160):
- ACTB: EXP from CTD PMID:22366783
- ACTG1 (actin gamma 1): EXP from CTD PMID:22366783
- AHR: EXP from CTD PMID:36093370
- ALX1: EXP from CTD PMID:9847249
- ALX4: EXP from CTD PMID:9847249
- ANKH: EXP from CTD PMID:18027777
- ANXA1: EXP from CTD PMID:17405164
- APAF1: EXP from CTD PMID:9753320
- ATP6AP2 (ATPase H+ transporting accessory protein 2): EXP from CTD PMID:16759393
- ATRX: EXP from CTD PMID:19291773
- B3GAT3: EXP from CTD PMID:16759393
- B4GALT7: EXP from CTD PMID:16759393
- BMPR1A: EXP from CTD PMID:15804571
- BMPR1B: EXP from CTD PMID:15804571
- BNC2: EXP from CTD PMID:19706529
- CHST14 (carbohydrate sulfotransferase 14): EXP from CTD PMID:20842734
- CNTN4: EXP from CTD PMID:15106122
- COL11A1: EXP from CTD PMID:19638309
- COL11A2: EXP from CTD PMID:16637051
- COL2A1: EXP from CTD PMID:15562585
- COLEC11: EXP from CTD PMID:21258343
- CSNK1A1: EXP from CTD PMID:16759393
- CTNNB1: EXP from CTD PMID:11262227
- DCAF7: EXP from CTD PMID:16759393
- DLL3: EXP from CTD PMID:17849441
- DLX1 (distal-less homeobox 1): EXP from CTD PMID:9187081
- DLX2: EXP from CTD PMID:9187081
- DLX5 (distal-less homeobox 5): EXP from CTD PMID:10433909
- DLX6: EXP from CTD PMID:14666512
- DNMT3A: EXP from CTD PMID:24614070
- DNMT3B (DNA methyltransferase 3 beta): EXP from CTD PMID:17908720
- ECE1: EXP from CTD PMID:9449665
- EDN1: EXP from CTD PMID:10100047; ISO PMID:8152482
- EDNRA: EXP from CTD PMID:17294360
- EGFR: EXP from CTD PMID:10319864
- EP300: EXP from CTD PMID:26921506
- ERCC6: EXP from CTD PMID:18628313
- ERF: EXP from CTD PMID:23354439
- ETS2: EXP from CTD PMID:19764029
- EYA1: EXP from CTD PMID:10471511
- FADD: EXP from CTD PMID:17656375
- FGD1: EXP from CTD PMID:7954831
- FGF3: EXP from CTD PMID:17656375
- FGF8: EXP from CTD PMID:16720880
- FGFR1: EXP from CTD PMID:12514106; ISO PMID:21538817
- FGFR2: EXP from CTD PMID:10631169; ISO PMID:21538817
- FMR1: EXP from CTD PMID:17065172
- FOLR1: EXP from CTD PMID:15800851
- FOXC2 (forkhead box C2): EXP from CTD PMID:9106663
- FOXI1: EXP from CTD PMID:16759393
- FOXP2: EXP from CTD PMID:17033973
- FREM1: ISO PMID:23536828
- FZD4: EXP from CTD PMID:17103440
- GABRB3 (gamma-aminobutyric acid type A receptor subunit beta3): EXP from CTD PMID:15878204
- GATA2 (GATA binding protein 2): EXP from CTD PMID:20707411
- GNA11: ISO PMID:9687499
- GNAQ: EXP from CTD PMID:9687499; ISO PMID:9687499
- GP1BB: EXP from CTD PMID:15213848
- GPC4: EXP from CTD PMID:16759393
- GPC6: EXP from CTD PMID:19481194
- GSC: EXP from CTD PMID:10433910
- GTF2IRD1: EXP from CTD PMID:20007321
- H4C3: EXP from CTD PMID:28920961
- HAPLN1: EXP from CTD PMID:9988279
- HMX1: EXP from CTD PMID:19379485
- HOXA1 (homeobox A1): EXP from CTD PMID:10529420
- HOXA3: EXP from CTD PMID:1673020
- HOXB1: EXP from CTD PMID:10529420
- HSPG2 (heparan sulfate proteoglycan 2): EXP from CTD PMID:10545953
- HYDIN2: EXP from CTD PMID:19029900
- IDH2 (isocitrate dehydrogenase (NADP(+)) 2): EXP from CTD PMID:27469509
- IRF6 (interferon regulatory factor 6): EXP from CTD PMID:17041601
- IRX5: EXP from CTD PMID:22581230
- ITGB1BP1: EXP from CTD PMID:17567669
- JAG2: EXP from CTD PMID:9531541
- KANSL1: EXP from CTD PMID:22544363
- KIAA0586: EXP from CTD PMID:15554946
- KIF3A (kinesin family member 3A): EXP from CTD PMID:17698054
- LETM1: EXP from CTD PMID:14706454
- LMNA: EXP from CTD PMID:15726408
- LPAR1: EXP from CTD PMID:11087877
- LRP2: EXP from CTD PMID:17632512
- LTBP3 (latent transforming growth factor beta binding protein 3): EXP from CTD PMID:11790802
- MASP1: EXP from CTD PMID:21258343
- MBTPS1: EXP from CTD PMID:16759393
- MECP2: EXP from CTD PMID:19559301
- MMP13 (matrix metallopeptidase 13): EXP from CTD PMID:17728286
- MMP2: EXP from CTD PMID:17400654
- MNT: EXP from CTD PMID:15028671
- MSL3: EXP from CTD PMID:30224647
- MSX1: EXP from CTD PMID:12163415
- MSX2: EXP from CTD PMID:9147639; IAGP PMID:10742103
- MTHFD1L (methylenetetrahydrofolate dehydrogenase (NADP+ dependent) 1 like): ISO PMID:23267094
- NDST1: EXP from CTD PMID:16020517
- NIPBL: EXP from CTD PMID:19763162
- NOTCH1: EXP from CTD PMID:17849441
- NRXN1: EXP from CTD PMID:18057082
- PAX3: EXP from CTD PMID:14556253
- PAX6: EXP from CTD PMID:7559133
- PBX4: EXP from CTD PMID:16759393
- PDGFRA: EXP from CTD PMID:11023856
- PHEX: EXP from CTD PMID:1962291
- PITX2: EXP from CTD PMID:10499585
- PRKRA: EXP from CTD PMID:22194846
- PTCH1: EXP from CTD PMID:16405370
- PTEN: EXP from CTD PMID:14574156
- RAB39B (RAB39B, member RAS oncogene family): EXP from CTD PMID:20159109
- RAB40AL (RAB40A like): EXP from CTD PMID:22581972
- RAD23B: EXP from CTD PMID:11809813
- RAI1: EXP from CTD PMID:19116176
- RAX: EXP from CTD PMID:15789424
- RCAN1: EXP from CTD PMID:15906378
- RDH10: EXP from CTD PMID:27793605
- RHOA: EXP from CTD PMID:31570889
- RUNX2: EXP from CTD PMID:14688224
- RYK: EXP from CTD PMID:10932185
- SACK1H: EXP from CTD PMID:19407157
- SALL3: EXP from CTD PMID:15282310
- SALL4: EXP from CTD PMID:16402211
- SATB2: EXP from CTD PMID:16960803
- SEC61A1: EXP from CTD PMID:16759393
- SETBP1: EXP from CTD PMID:20436468
- SH3PXD2B: EXP from CTD PMID:19669234
- SIM2: EXP from CTD PMID:12203729
- SIN3A: EXP from CTD PMID:27399968
- SIX1: EXP from CTD PMID:12834866
- SKI (SKI proto-oncogene): EXP from CTD PMID:9284043
- SLC26A2: EXP from CTD PMID:18925670
- SLC35D1: EXP from CTD PMID:16759393
- SMAD2: EXP from CTD PMID:15183723
- SMAD3: EXP from CTD PMID:15183723
- SMAD4: EXP from CTD PMID:22158539
- SOX9: EXP from CTD PMID:11807034
- SPRY2: EXP from CTD PMID:17576140
- SRP68: EXP from CTD PMID:16759393
- STRA6: EXP from CTD PMID:18316031
- SURF1: EXP from CTD PMID:16765830
- TBCE: EXP from CTD PMID:12389028
- TBX1: EXP from CTD PMID:15190012
- TBX15: EXP from CTD PMID:19068278
- TCF4: EXP from CTD PMID:17436254
- TCOF1: EXP from CTD PMID:16938878
- TFAP2A: EXP from CTD PMID:14534133
- TFAP2B: EXP from CTD PMID:10802654
- TGFB2: EXP from CTD PMID:9217007
- TGFBR2: EXP from CTD PMID:16368934
- THRB: EXP from CTD PMID:10660344
- TMCO1: EXP from CTD PMID:20018682
- TP53: ISO from CTD PMID:9493073
- TP63: EXP from CTD PMID:10227294
- TRIM37: EXP from CTD PMID:14757854
- TRPS1: EXP from CTD PMID:11708946
- UBE3A: EXP from CTD PMID:15878204
- UFD1: EXP from CTD PMID:10024240
- UNC45B: EXP from CTD PMID:17189627
- UXS1 (UDP-glucuronate decarboxylase 1): EXP from CTD PMID:16759393
- VSX1: EXP from CTD PMID:15051220
- ZIC3: EXP from CTD PMID:17127413
- ZIC5: EXP from CTD PMID:15136147
- ZMPSTE24: EXP from CTD PMID:17152860
